# Ganglioside GD3 (d18:1/16:0)

Organism: Homo sapiens
Source: Harmonizome dataset HMDB Metabolites of Enzymes
Set type: metabolite
Association: protein-metabolite associations by manual literature curation
Measurement: association by literature curation

Genes (41):
CD1E, GM2A, PIGT, PIGA, PLEKHA8, PIGF, GLTPD2, PIGO, PIGM, PIGL, LBP, PIGX, GBA2, CD1C, PIGP, PIGK, GBGT1, PIGH, NPC2, PIGY, PIGS, PIGC, B3GNT5, CD1A, GPAA1,
PIGQ, CD1B, CD1D, PIGZ, PIGB, ST8SIA1, GLTP, PIGV, PIGG, PIGN, PIGU, B3GALT5, CPTP, B4GALNT1, PIGW, PLEKHA8P1

Link: http://www.hmdb.ca/metabolites/HMDB04913
